Organism: Homo sapiens
Source: Rat Genome Database disease ontology annotations
Evidence codes: EXP inferred from experiment; IAGP association of genotype and phenotype; ISO sequence orthology

Genes annotated directly (2):
- ADGRG2 (adhesion G protein-coupled receptor G2): EXP from CTD; IAGP from ClinVar PMID:25741868
- CFTR (CF transmembrane conductance regulator): EXP from CTD PMID:10875853; IAGP PMID:10653141; IAGP PMID:11119745; 1 more

Disease: congenital bilateral absence of vas deferens
A male infertility that is characterized by bilateral absence of the vas deferens resulting in obstroctive azoospermia and male infertility.
Identifier: DOID:0111862
Synonyms: absence of vas deferens; absent vasa; CAVD; CBAVD; congenital absence of vas deferens; congenital aplasia of vas deferens
Parent terms: is a X-linked monogenic disease; is a physical disorder; is a azoospermia
Child terms with annotated genes: X-linked congenital bilateral absence of vas deferens (1); autosomal recessive congenital bilateral absence of vas deferens (2)
